SRIF-14
Homo sapiens, Probes & Drugs

Targets (5):
- SSTR1 (somatostatin receptor 1): agonist; biochemical pActivity 9.05; cellular pActivity 9.54
- SSTR2 (somatostatin receptor 2): agonist; biochemical pActivity 9.7
- SSTR3 (somatostatin receptor 3): agonist; biochemical pActivity 9.35; cellular pActivity 10.49
- SSTR4 (somatostatin receptor 4): agonist; biochemical pActivity 8.85; cellular pActivity 9.7
- SSTR5 (somatostatin receptor 5): agonist; biochemical pActivity 9.15; cellular pActivity 9.49
